Organism: Mus musculus
Source: RegNetwork

Targets (33):
- Crh (corticotropin releasing hormone)
- Esr2 (estrogen receptor 2 (beta))
- Esrrb (estrogen related receptor, beta)
- Esrrg (estrogen-related receptor gamma)
- Gnrh1 (gonadotropin releasing hormone 1)
- Hnf4a (hepatic nuclear factor 4, alpha)
- Insl3 (insulin-like 3)
- Mapk7 (mitogen-activated protein kinase 7)
- Med1 (mediator complex subunit 1)
- Neurod1 (neurogenic differentiation 1)
- Nr0b1 (nuclear receptor subfamily 0, group B, member 1)
- Nr0b2 (nuclear receptor subfamily 0, group B, member 2)
- Nr1d1 (nuclear receptor subfamily 1, group D, member 1)
- Nr1d2 (nuclear receptor subfamily 1, group D, member 2)
- Nr1h3 (nuclear receptor subfamily 1, group H, member 3)
- Nr1h4 (nuclear receptor subfamily 1, group H, member 4)
- Nr1i2 (nuclear receptor subfamily 1, group I, member 2)
- Nr1i3 (nuclear receptor subfamily 1, group I, member 3)
- Nr2c2ap (nuclear receptor 2C2-associated protein)
- Nr2e1 (nuclear receptor subfamily 2, group E, member 1)
- Nr2f6 (nuclear receptor subfamily 2, group F, member 6)
- Nr4a2 (nuclear receptor subfamily 4, group A, member 2)
- Nr5a1 (nuclear receptor subfamily 5, group A, member 1)
- Nr5a2 (nuclear receptor subfamily 5, group A, member 2)
- Nrbf2 (nuclear receptor binding factor 2)
- Ppard (peroxisome proliferator activator receptor delta)
- Pparg (peroxisome proliferator activated receptor gamma)
- Rarg (retinoic acid receptor, gamma)
- Rorc (RAR-related orphan receptor gamma)
- Rxra (retinoid X receptor alpha)
- Rxrb (retinoid X receptor beta)
- Thrb (thyroid hormone receptor beta)
- Vdr (vitamin D (1,25-dihydroxyvitamin D3) receptor)

Regulator: Nr4a1 (nuclear receptor subfamily 4, group A, member 1)
